Gene list: Congenital cystic eye
Species: Homo sapiens
Database: Enrichr library Rare Diseases AutoRIF Gene Lists
Set type: genes associated with a disease
Resource: https://amp.pharm.mssm.edu/geneshot/

Genes (69):
ABCA4, ABO, ACTA2, ADA, AHI1, ARL13B, ARL3, BCR, C2, C2CD3, CC2D2A, CC2D2B, CEP290, CEP76, CETN2, CFTR, CPLANE1, CRPPA, CTNS, DCX, ERG, FKTN, FOXE3, FRY, GFAP,
GLI3, HDAC6, IFT140, INPP5E, IQCB1, KIAA0586, LEF1, MKS1, NEK4, NMS, NPHP1, NPHP4, NRL, NUCLEOLIN, OCRL, OTX2, PAFAH1B1, PAX6, PDE6D, PKD2, PKHD1, POC1B, POLE, POMGNT1, POMT1,
POMT2, PTER, RAX, RPE65, RPGR, RPGRIP1, RPGRIP1L, SACS, SCT, SHH, SOX2, SRC, SUFU, TAB1, TCTN1, TMEM218, TMEM67, TTL, WDR19
